microRNA set: pulmonary valve development (GO:0003177)
Species: Homo sapiens
Database: miEAA, GO Annotations indirect mature

microRNAs (138):
hsa-miR-6838-5p, hsa-miR-490-5p, hsa-miR-181b-5p, hsa-miR-6891-3p, hsa-miR-3923, hsa-miR-1304-3p, hsa-let-7b-5p, hsa-miR-15b-5p, hsa-miR-27a-3p, hsa-miR-507, hsa-miR-6890-3p, hsa-miR-4693-5p, hsa-miR-320b, hsa-miR-545-3p, hsa-miR-100-3p, hsa-miR-452-5p, hsa-miR-6884-3p, hsa-miR-193a-3p, hsa-miR-4468, hsa-miR-3622b-3p, hsa-miR-195-5p, hsa-miR-6511a-5p, hsa-miR-302f, hsa-miR-548ac, hsa-miR-2467-3p,
hsa-miR-193b-3p, hsa-miR-6811-5p, hsa-miR-4716-5p, hsa-miR-320d, hsa-miR-892c-3p, hsa-miR-6077, hsa-miR-4318, hsa-miR-6765-3p, hsa-miR-25-3p, hsa-miR-6736-3p, hsa-miR-6809-5p, hsa-miR-4429, hsa-miR-19a-3p, hsa-miR-7-5p, hsa-miR-93-5p, hsa-miR-450b-5p, hsa-miR-320a-3p, hsa-miR-9-3p, hsa-miR-129-5p, hsa-miR-561-3p, hsa-miR-181d-5p, hsa-miR-4715-3p, hsa-let-7e-5p, hsa-miR-92a-3p, hsa-miR-20b-5p,
hsa-miR-619-3p, hsa-miR-135a-5p, hsa-miR-153-3p, hsa-miR-548d-3p, hsa-miR-548c-3p, hsa-miR-181c-5p, hsa-miR-299-3p, hsa-miR-15a-5p, hsa-miR-26b-5p, hsa-miR-18a-5p, hsa-miR-6852-3p, hsa-miR-32-3p, hsa-miR-302c-3p, hsa-miR-532-5p, hsa-miR-497-5p, hsa-miR-100-5p, hsa-miR-2681-5p, hsa-miR-892a, hsa-miR-208b-5p, hsa-miR-128-3p, hsa-miR-96-3p, hsa-miR-4742-5p, hsa-miR-32-5p, hsa-miR-6072, hsa-miR-3680-3p,
hsa-miR-302d-5p, hsa-miR-215-5p, hsa-miR-27b-3p, hsa-miR-424-5p, hsa-miR-6800-3p, hsa-miR-3622a-3p, hsa-miR-550b-3p, hsa-miR-548ah-5p, hsa-miR-4708-3p, hsa-miR-4772-3p, hsa-miR-375-3p, hsa-miR-302b-5p, hsa-miR-548bb-3p, hsa-miR-135b-5p, hsa-miR-4446-5p, hsa-miR-192-5p, hsa-miR-186-5p, hsa-miR-193b-5p, hsa-miR-21-5p, hsa-miR-17-5p, hsa-miR-6787-3p, hsa-miR-125b-1-3p, hsa-miR-367-3p, hsa-miR-519d-3p, hsa-miR-320c,
hsa-miR-133a-3p, hsa-miR-34a-5p, hsa-miR-153-5p, hsa-miR-6814-5p, hsa-miR-548z, hsa-miR-19b-3p, hsa-miR-93-3p, hsa-miR-20a-5p, hsa-miR-218-5p, hsa-miR-490-3p, hsa-miR-8061, hsa-miR-3140-3p, hsa-miR-3714, hsa-miR-6511b-5p, hsa-miR-548h-3p, hsa-miR-3909, hsa-miR-5585-3p, hsa-miR-4774-5p, hsa-miR-4676-3p, hsa-miR-3133, hsa-miR-363-3p, hsa-miR-106b-5p, hsa-miR-3064-3p, hsa-miR-124-3p, hsa-miR-6815-3p,
hsa-miR-4474-3p, hsa-miR-3615, hsa-miR-103a-2-5p, hsa-miR-4760-5p, hsa-miR-1910-3p, hsa-miR-208a-5p, hsa-miR-130a-3p, hsa-miR-181a-5p, hsa-miR-92b-3p, hsa-miR-3609, hsa-miR-557, hsa-miR-155-5p, hsa-miR-16-5p
